Gene set: SLC39A8-CDG ORPHA:468699
Species: Homo sapiens
Database: Enrichr library Orphanet Augmented 2021
Set type: genes associated with a disease
Resource: http://www.orphadata.org/

Genes (101):
ABRACL ACTR3 ADPGK ALG5 B3GNT2 CAPZA1 CCL3 CD164 CD58 CD80 CD83 CIAO2A CMTM6 COMMD8 CREG1 EAF2 EDEM1 ELF1 GCH1 GFI1 GLA GTF2B HERC5 HNRNPF IFI30
IL15RA IL4I1 INSIG1 KCNK5 LAP3 LCP1 LRR1 M6PR MCOLN2 MGAT2 MOB1A NAT1 NBN NCK1 NFKB1 NMI NXT2 PDCD10 PDSS1 PGM2 PI4K2B PIGA PLEKHF2 PNP PNRC2
POLR1F PPP1R15B PRELID3B PRPS2 PSMA1 PSMA3 PSMA5 PSMA6 PTBP3 PTPN2 PTPN6 RAB27A RAB8A RAP1B RGS10 RNF138 RPS6KA1 SAMSN1 SDHD SELENOF SERP1 SLC25A19 SLC25A5 SLC30A5 SLC39A8
SLC50A1 SLC71A1 STK26 STXBP2 TAF4B TEC TENT2 TEX30 TFRC TGDS TIFA TMED5 TMX1 TNFAIP8 TRAM1 TRIM14 UTP18 VAMP7 VAMP8 VAV1 VRK2 WTAP ZC3H12A ZC3HAV1 ZNF267
ZNRF2
